Structure: SM1R.ppa
Species: Caenorhabditis elegans
Database: Alliance of Genome Resources curated wild-type expression
Description: Diagonal tail muscle cell of pedigree SM1R.ppa.
Identifier: WBbt:0007310
Parent terms: is a post-embryonic cell; is a diagonal muscle right

Genes expressed here (1):
- dig-1 (Mesocentin): (Nematoda Life Stage, in situ reporter) PMID:16887823
